# tissue development

Organism: Xenopus tropicalis
Source: Gene Ontology annotations
Aspect: biological process
Further genes annotated only to more specific terms: 350
Evidence codes: IBA biological aspect of ancestor; IEA electronic annotation

The process whose specific outcome is the progression of a tissue over time, from its formation to the mature structure.

Genes annotated directly: acts upstream of or within, IEA (17):
bmpr2, wnt7a, smo, col12a1, wnt7b, nodal2, shh, lamc1, lmo4.2, lmo4, lrp5, lrp6, gsc, insm1, tie1, tgfb2, wnt7c

Genes annotated directly: involved in, IBA (16):
- lama1 (laminin subunit alpha 1)
- lama3 (laminin subunit alpha 3)
- lama5 (laminin subunit alpha 5)
- lamb1 (laminin subunit beta 1)
- lamb3 (laminin subunit beta 3)
- lamb4 (laminin subunit beta 4)
- lamc2 (laminin subunit gamma 2)
- LOC100494394 (netrin-4)
- nr5a1 (nuclear receptor subfamily 5 group A member 1)
- nr5a2 (nuclear receptor subfamily 5 group A member 2)
- ntn1 (netrin 1)
- ntn4 (netrin 4)
- ntng1 (netrin G1)
- ntng2 (netrin G2)
- qars1 (glutaminyl-tRNA synthetase 1)
- XB5969698 (provisional ortholog of laminin subunit beta 4)

Identifier: GO:0009888
Synonyms: histogenesis
Parent terms: is a anatomical structure development
Child terms with annotated genes: ectoderm development (4); endoderm development (16); mesoderm development (27); epidermis development (41); biomineral tissue development (14); tissue morphogenesis (108); lateral line development (2); epithelium development (177); mesenchyme development (58); muscle tissue development (48); connective tissue development (25); ganglion development (1)
